Gene list: increased mast cell degranulation
Species: Mus musculus (genes given as human orthologs)
Database: Harmonizome dataset MPO Gene-Phenotype Associations
Description: increase in the exocytosis of secretory granules containing preformed mediators such as histamine, serotonin, and neutral proteases by a mast cell (Mammalian Phenotype Ontology, MP_0008764)
Link: http://www.informatics.jax.org/searches/Phat.cgi?id=MP:0008764
Set type: phenotype
Association: gene-phenotype associations from phenotyping studies of knockout mice
Measurement: association by various assays depending on phenotype

Genes (11):
CCR3, CORO1A, DUSP1, INPP5D, KIT, LAT2, LILRB4, MMP24, NF1, PLA2G4A, SPRED1
